Relations of Homo sapiens ATP6V1E2 in curated interaction databases, through Pathway Commons

ATP6V1E2 interacts with ATP6V1B1 (IntAct/BioGRID) [PMID 26186194, 28514442, 33961781]; ATP6V1B2 (BioGRID) [PMID 33961781]; ATP6V1C2 (IntAct/BioGRID) [PMID 26186194, 28514442, 33961781]; ATP6V1D (BioGRID) [PMID 33961781]; ATP6V1G1 (IntAct/BioGRID) [PMID 21516116, 25416956, 30021884, 32296183, 33961781]; ATP6V1G2 (IntAct/BioGRID) [PMID 32296183, 33961781]; BBLN (IntAct/BioGRID) [PMID 21516116, 25416956]; MAPT (IntAct) [PMID 26402096]; MESD (IntAct/BioGRID) [PMID 32296183]; RASSF10 (IntAct/BioGRID) [PMID 32296183].